Chromosome 9
Gallus gallus, miEAA, miRBase Chromosomes precursor

microRNAs (26):
- gga-mir-12283
- gga-mir-12284
- gga-mir-1458
- gga-mir-1577
- gga-mir-15b
- gga-mir-16-2
- gga-mir-1608
- gga-mir-1612
- gga-mir-1630
- gga-mir-1653
- gga-mir-1658
- gga-mir-1692
- gga-mir-1704
- gga-mir-1741
- gga-mir-1754
- gga-mir-1755
- gga-mir-1762
- gga-mir-1793
- gga-mir-3535
- gga-mir-551
- gga-mir-6556
- gga-mir-6558
- gga-mir-6574
- gga-mir-6611
- gga-mir-6617
- gga-mir-7475
